MAD2L2
Homo sapiens, Harmonizome dataset Pathway Commons Protein-Protein Interactions

MAD2 mitotic arrest deficient-like 2 (yeast). The protein encoded by this gene is a component of the mitotic spindle assembly checkpoint that prevents the onset of anaphase until all chromosomes are properly aligned at the metaphase plate. The encoded protein, which is similar to MAD2L1, is capable of interacting with ADAM9, ADAM15, REV1, and REV3 proteins. [provided by RefSeq, Jul 2008] (NCBI Entrez Gene Database, 10459)

Link: http://www.ncbi.nlm.nih.gov/gene/10459
Set type: interacting protein
Association: protein-protein associations from low-throughput or high-throughput protein-protein interaction data
Measurement: association by data aggregation

Genes (41):
- FZR1 (fizzy and cell division cycle 20 related 1)
- EHMT2 (euchromatic histone lysine methyltransferase 2)
- CALU (calumenin)
- SHLD1 (shieldin complex subunit 1)
- TRIP13 (thyroid hormone receptor interactor 13)
- ADAM9 (ADAM metallopeptidase domain 9)
- CBX1 (chromobox 1)
- REV1 (REV1 DNA directed polymerase)
- POLH (DNA polymerase eta)
- CHAMP1 (chromosome alignment maintaining phosphoprotein 1)
- CBX3 (chromobox 3)
- ZNF644 (zinc finger protein 644)
- PRCC (proline rich mitotic checkpoint control factor)
- YY1AP1 (YY1 associated protein 1)
- PRRC2A (proline rich coiled-coil 2A)
- RCN2 (reticulocalbin 2)
- ELK1 (ETS transcription factor ELK1)
- E2F1 (E2F transcription factor 1)
- CDC20 (cell division cycle 20)
- RAN (RAN, member RAS oncogene family)
- UBC (ubiquitin C)
- ALDH3A2 (aldehyde dehydrogenase 3 family member A2)
- TCF7L2 (transcription factor 7 like 2)
- CLTA (clathrin light chain A)
- GTF2I (general transcription factor IIi)
- EHMT1 (euchromatic histone lysine methyltransferase 1)
- ZMYM4 (zinc finger MYM-type containing 4)
- SHLD2 (shieldin complex subunit 2)
- RBBP6 (RB binding protein 6, ubiquitin ligase)
- CDC27 (cell division cycle 27)
- MAD2L1 (mitotic arrest deficient 2 like 1)
- POLDIP2 (DNA polymerase delta interacting protein 2)
- ADAM15 (ADAM metallopeptidase domain 15)
- PGAM5 (PGAM family member 5, mitochondrial serine/threonine protein phosphatase)
- CDH1 (cadherin 1)
- RCN1 (reticulocalbin 1)
- MYBPC2 (myosin binding protein C2)
- POLD3 (DNA polymerase delta 3, accessory subunit)
- POGZ (pogo transposable element derived with ZNF domain)
- ADAM17 (ADAM metallopeptidase domain 17)
- REV3L (REV3 like, DNA directed polymerase zeta catalytic subunit)
